Organism: Homo sapiens
Source: Harmonizome dataset GeneSigDB Published Gene Signatures
Set type: PubMedID
Association: gene-PubMedID associations by PubMedID of publication reporting gene signature
Measurement: association by data aggregation

Genes (31):
BUB3, CCNA2, CCND3, CDC25C, CDK2, CFLAR, CIAO1, CITED2, ESPL1, FANCI, KIF2C, LIG1, MCM2, MELK, MIR106B, MKI67, MYB, MYBL2, NME1-NME2, PNP, POLA2, PRIM1, RBM5, RELA, RFC3,
RRM2, TIAL1, TK1, TOPBP1, UCK2, YES1

Set: 15548681-Table3
Study: PMID:15548681
Link: http://genesigdb.org/genesigdb/signaturedetail.jsp?signatureId=15548681-Table3
